WAY-623976
Homo sapiens, Probes & Drugs

Targets (4):
- MAPT (microtubule associated protein tau): biochemical pActivity 4.8
- FTL (ferritin light chain): biochemical pActivity 4.95
- ALDH1A1 (aldehyde dehydrogenase 1 family member A1): biochemical pActivity 4.45
- TSHR (thyroid stimulating hormone receptor): biochemical pActivity 5.0
